# Liver - Plasma cells (cell type enriched in tissue)

Organism: Homo sapiens
Source: Human Protein Atlas

Genes (143):
AMPD1, FCRL5, IGHA1, IGHA2, IGHD, IGHG1, IGHG2, IGHG3, IGHJ1, IGHJ2, IGHJ3, IGHJ4, IGHJ5, IGHJ6, IGHM, IGHV1-18, IGHV1-2, IGHV1-24, IGHV1-3, IGHV1-45, IGHV1-46, IGHV1-58, IGHV1-69, IGHV1-69D, IGHV2-26,
IGHV2-5, IGHV2-70, IGHV2-70D, IGHV3-11, IGHV3-13, IGHV3-15, IGHV3-20, IGHV3-21, IGHV3-23, IGHV3-30, IGHV3-33, IGHV3-35, IGHV3-38, IGHV3-43, IGHV3-48, IGHV3-49, IGHV3-53, IGHV3-64D, IGHV3-66, IGHV3-7, IGHV3-72, IGHV3-73, IGHV3-74, IGHV3OR16-13, IGHV3OR16-9,
IGHV4-28, IGHV4-30-2, IGHV4-34, IGHV4-39, IGHV4-4, IGHV4-59, IGHV4-61, IGHV5-10-1, IGHV5-51, IGHV6-1, IGKC, IGKJ1, IGKJ2, IGKJ3, IGKJ4, IGKJ5, IGKV1-12, IGKV1-16, IGKV1-17, IGKV1-27, IGKV1-33, IGKV1-39, IGKV1-5, IGKV1-6, IGKV1-8,
IGKV1-9, IGKV1D-12, IGKV1D-16, IGKV1D-33, IGKV1D-39, IGKV1D-8, IGKV2-24, IGKV2-28, IGKV2-30, IGKV2-40, IGKV2D-24, IGKV2D-28, IGKV2D-29, IGKV2D-30, IGKV2D-40, IGKV3-11, IGKV3-15, IGKV3-20, IGKV3-7, IGKV3D-11, IGKV3D-15, IGKV3D-20, IGKV3D-7, IGKV4-1, IGKV5-2,
IGKV6-21, IGKV6D-21, IGLC1, IGLC2, IGLC3, IGLC7, IGLJ1, IGLJ2, IGLJ3, IGLV1-36, IGLV1-40, IGLV1-44, IGLV1-47, IGLV1-51, IGLV10-54, IGLV2-11, IGLV2-14, IGLV2-18, IGLV2-23, IGLV2-8, IGLV3-1, IGLV3-10, IGLV3-12, IGLV3-16, IGLV3-19,
IGLV3-21, IGLV3-25, IGLV3-27, IGLV3-9, IGLV4-3, IGLV4-60, IGLV4-69, IGLV5-45, IGLV6-57, IGLV7-43, IGLV7-46, IGLV8-61, IGLV9-49, JCHAIN, MZB1, PNOC, POU2AF1, TNFRSF17
